Organism: Homo sapiens
Source: Enrichr library DisGeNET
Set type: genes associated with a disease
Resource: https://www.disgenet.org

Genes (33):
ACAD8, CDX2, CFTR, CXCL10, CYP27A1, EPO, GJB1, HMOX1, IGF1, IL13, IL1RN, IRAK3, KLK3, MTHFR, NOD2, NOS2, NPEPPS, NR3C2, PLAG1, PROS1, PSAT1, PTGS2, RUNX3, SLC15A1, SLC9A2,
SLC9A3, TGFB1, TLR4, TLR9, TNF, TRAF4, VEGFA, VEGFD

Gene list: Anastomosis
